autosomal recessive distal renal tubular acidosis 3 with or without sensorineural hearing loss
Xenopus tropicalis, Alliance of Genome Resources disease annotations

A renal tubular transport disease characterized by the failure of the kidney to produce an appropriately acid urine in the presence of systemic metabolic acidosis or after acid loading, due to failure of hydrogen ion secretion or bicarbonate reabsorption in the distal nephron that has material basis in homozygous mutation in the ATP6N1B gene on chromosome 7q34.

Identifier: DOID:0061166
Synonyms: distal renal tubular acidosis 3, autosomal recessive; DRTA3; RENAL TUBULAR ACIDOSIS, DISTAL, 3, WITH OR WITHOUT SENSORINEURAL HEARING LOSS; RTADR
Parent terms: is a autosomal recessive disease; is a sensorineural hearing loss; is a Distal Renal Tubular Acidosis
Evidence codes: IEA electronic annotation

Associated genes (1):
- atp6v0a4 (ATPase H+ transporting V0 subunit a4): implicated via orthology, IEA based on ATP6V0A4 (Hsa)
